Organism: Homo sapiens
Source: ChEA3 tissue library, pancreas
Content: genes co-expressed with the factor in samples of this tissue

Co-expressed genes (300):
ZBTB8B, ZNF611, ZNF26, ZNF347, AP4S1, SAG, C4orf36, RPS6KA5, ZNF101, ZNF557, CA5A, GK5, CCDC30, CATSPERG, ZNF891, ZNF506, CCDC122, ZNF665, HLA-DQA1, LRRC57, CFAP74, HINFP, ZNF426, FAM221A, ZNF70,
KIF6, ODF2L, ZNF793, ASB3, RNFT2, ZNF527, ZNF383, PUS7L, ZNF445, RP11-307A17.2, CHST12, GTF2IRD2, CICP27, SMG1P7, TRMT9B, C5AR2, CSPG4P12, SLC60A2, MYO15A, TRIM73, GABPB2, PSPN, TMEM212, ZNF8, ZNF713,
ACSF3, CFAP69, ZBTB8A, CDKL5, CACNB4, KLHL33, SLC35E3, FAM227A, ZNF814, ZNF556, PLEKHD1, WDPCP, CCDC180, IGHVII-30-43, KPNA5, CYP1A2, TSPAN10, NANOG, PIGL, HELB, TCEANC2, ACOT11, FRK, PINLYP, MTO1,
KCNG4, SLC25A16, NOPCHAP1, TMEM192, CRYBB2P1, SFT2D2, ASTN2, ZNF788P, TRPV3, LRIG2, HTN1, CYP4F8, SFXN2, ZNF549, PABIR3, ADGRD2, RPAP2, SCAND2P, CLN5, TMEM182, RP11-124L9.2, SLC13A4, DRAXIN, RP11-111M22.2, ZNF562,
CORIN, KCTD19, AGO3, AC017081.1, AC017081.3, FTO, STARD9, SPN, SLC1A6, HAMP, HYKK, ADAM32, PEAK1, RASEF, INPP5B, KIR3DX1, NIBAN3, GPALPP1, MYLK3, USP8, EFCAB6, KIAA1328, GTF2IP7, CYSLTR1, OPHN1,
PDE6A, TPM3P9, C12orf76, ZNF37BP, CRX, ATP1A4, DACT3, GOLGA2P5, SLC24A4, AC004813.1, CTCFL, SULT1B1, TCF23, STRC, SMAD2, PCDHA4, CEP89, CCL16, ALOX12P2, COLEC12, RAD51D, ZNF791, ZNF844, ZBTB25, ATXN3,
FAM228B, ZNF385C, PARP15, CFLAR, LDHAL6CP, PPP5D1P, N4BP2L2, TMEM45A, MORN3, TMEM266, USHBP1, GOSR1, MRPS17P1, MTRFR, DDHD1, KCNV1, PTCHD1, SLC2A5, ZNF419, PEX26, PRSS27, MORC4, PXMP4, BORCS8, RNASE10,
PDZD7, TSEN2, RDH16, ZNF470, FCAR, RYR3, ZNF766, TIMM23B, LINC02210, RP5-1000K24.2, KANSL1L, ZNF431, C2CD3, NPFFR1, TAF8, INTU, TIGD1, MOBP, KYNU, CFAP97D1, CCDC169, SPEF2, CNKSR3, ZNF440, KCNE1,
CHRNA7, BLOC1S6, MDM4, COL28A1, ZNF471, MAS1, IL12RB1, OPA3, RILPL1, ZNF519, LCLAT1, SIGLEC10, GNRHR2, TOR1AIP2, KLRD1, PCBD2, FBXW12, SLC52A1, C2orf92, NADSYN1, SPATA17, ALPK1, L2HGDH, DNAH17, AGBL1,
CTC-281F24.3, SLC27A5, INO80C, RBM28, HERC2P9, FSIP2, HEMK1, STAC2, WTIP, MGAT4C, ASPA, MIPOL1, POTEC, KCNMB1, KIN, SYNPO2L, EFCAB12, ACBD7, AP1M1, ARSG, ARHGAP28, ZNF268, FAM241A, ZC3H12D, WFDC1,
GYG2P1, RPP14, KCNB1, IYD, RP11-823P9.3, MCF2L2, SLC35A3, EPB41L4A, ABCA9, CLK3, ZNF19, CHFR, ABCA6, FEM1A, OLA1P3, ACSM2A, CTD-3088G3.8, GRM6, ORC4, AC156455.2, NMNAT1, TOGARAM2, AMDHD1, SCAI, TRIM72,
GSG1, ABCA13, TPH2, HLA-V, OR7D2, ACSM2B, ARL17A, METTL21A, ANKLE1, GLIPR1L2, ANKRD36BP2, SLC22A20P, ZNF829, CCDC27, CA5B, AL136097.1, ZKSCAN3, RP11-153M7.3, TEX9, ZBTB37, PCDHGA6, LINC02898, HTRA4, TMEM116, HNRNPA1P54

Transcription factor: ZNF765 (zinc finger protein 765)
